Organism: Homo sapiens
Source: Probes & Drugs

Targets (6):
- HTR2C (5-hydroxytryptamine receptor 2C): cellular pActivity 5.96
- HTR2A (5-hydroxytryptamine receptor 2A): cellular pActivity 6.4
- HTR3A (5-hydroxytryptamine receptor 3A): cellular pActivity 6.52
- HTR2B (5-hydroxytryptamine receptor 2B): cellular pActivity 6.61
- HTR6 (5-hydroxytryptamine receptor 6): cellular pActivity 6.44
- HTR7 (5-hydroxytryptamine receptor 7): biochemical pActivity 7.15; cellular pActivity 7.05

Compound: PD133262
